GO term: interferon-tau production
Species: Sus scrofa
Database: Gene Ontology annotations
Description: The appearance of interferon-tau due to biosynthesis or secretion following a cellular stimulus, resulting in an increase in its intracellular or extracellular levels.
Identifier: GO:0072651
Synonyms: IFN-tau production; IFN-tau secretion; IFNT production
Parent terms: is a type I interferon production
Aspect: biological process
Evidence codes: IMP mutant phenotype

Genes annotated directly (1):
- CSF2 (colony stimulating factor 2): involved in, IMP (occurs in trophectodermal cell) PMID:16792532
